tyrosinemia type II
Homo sapiens, GenCC gene-disease validity submissions

Identifier: MONDO:0010160

Genes (1):
- TAT (tyrosine aminotransferase): definitive (autosomal recessive, ClinGen) PMID:1357662 PMID:4389443; strong (autosomal recessive, Genomics England PanelApp); strong (autosomal recessive, Labcorp Genetics (formerly Invitae)) PMID:1357662 PMID:9544843; definitive (autosomal recessive, Myriad Women's Health); 3 more
